GO term: CAAX-protein geranylgeranyltransferase activity
Species: Aspergillus nidulans FGSC A4
Database: Gene Ontology annotations
Description: Catalysis of the reaction: geranylgeranyl diphosphate + protein-cysteine = S-geranylgeranyl-protein + diphosphate. This reaction is the formation of a thioether linkage between the C-1 atom of the geranylgeranyl group and a cysteine residue fourth from the C-terminus of the protein. The protein substrates have the C-terminal sequence CA1A2X, where the terminal residue, X, is preferably leucine and A2 should not be aromatic. Known substrates include most g-subunits of heterotrimeric G proteins and Ras-related GTPases such as members of the Ras and Rac/Rho families.
Identifier: GO:0004662
Synonyms: geranylgeranyl-diphosphate:protein-cysteine geranyltransferase activity; geranylgeranyltransferase type I activity; GGTase-I activity; GGTaseI activity
Parent terms: is a protein geranylgeranyltransferase activity
Aspect: molecular function
Evidence codes: IBA biological aspect of ancestor; IEA electronic annotation

Genes annotated directly (2):
- ramB (bifunctional protein farnesyltransferase/protein geranylgeranyltransferase): contributes to, IBA; IEA | enables, IEA
- cdc43 (protein geranylgeranyltransferase type I subunit CDC43): contributes to, IBA
